Organism: Caenorhabditis elegans
Source: WormEnrichr library Anatomic Associations WormBase 2018
Set type: genes associated with an anatomical structure

Genes (162):
aak-2, acr-15, acr-16, atg-4.1, attf-4, attf-6, bkip-1, bus-2, cah-4, calu-2, ccch-2, ccch-3, cct-2, cct-7, ceh-17, ceh-18, ceh-24, ceh-33, ceh-37, ceh-38, ceh-41, ceh-44, ceh-49, ceh-5, ceh-79,
ceh-81, ceh-85, ceh-9, ceh-90, ceh-91, cey-3, cfi-1, ctnb-1, daf-19, dct-13, dig-1, dlc-2, dop-1, dys-1, efl-2, egl-44, etr-1, F08G12.1, F37B4.10, F47B8.3, F58G1.2, fkh-2, folt-1, gcy-12, glb-1,
glt-1, hbl-1, hex-5, hlh-25, hmbx-1, hmg-20, hmg-4, hmg-5, ins-1, ins-10, ins-11, ins-15, ins-17, ins-18, ins-2, ins-26, ins-27, ins-3, ins-30, ins-33, ins-34, ins-36, ins-4, ins-5, ins-6,
ins-7, ins-8, irx-1, K05B2.2, K08D12.3, K12H6.12, kin-1, let-7, lgc-46, lgc-55, lim-4, lim-7, lin-11, lron-8, lsy-2, mab-5, madf-10, mex-5, mig-1, mig-6, mls-2, nhr-15, nhr-187, nhr-44, nhr-57,
nob-1, npr-22, npr-5, nssp-84, oma-1, oma-2, osg-1, pan-1, paqr-2, pfd-1, pfd-3, pfd-5, pfd-6, pie-1, pitr-1, pnc-1, pqm-1, pqn-24, rcat-1, ric-7, rsbp-1, sdz-12, sea-1, seb-2, selt-1.1,
ser-2, ser-3, sfrp-1, sms-1, srx-41, sta-1, sup-35, syg-1, T06G6.5, T27A8.2, T28B8.1, tbx-39, tlp-1, tni-1, tni-3, trx-2, tsp-17, ttx-3, uba-1, ucp-4, unc-119, unc-16, unc-27, unc-36, unc-62,
unc-63, vab-3, Y116A8C.19, zfp-2, zip-5, znf-782, ztf-17, ztf-22, ztf-25, ztf-26, ztf-6, ztf-8

Gene set: head muscle(WBbt:0006761)
